Organism: Homo sapiens
Source: Harmonizome dataset Pathway Commons Protein-Protein Interactions
Set type: interacting protein
Association: protein-protein associations from low-throughput or high-throughput protein-protein interaction data
Measurement: association by data aggregation

Genes (8):
APP RELA MAPK9 CD48 IL18 NFKB1 STAT4 MAPK8

Gene list: IL18RAP
interleukin 18 receptor accessory protein. The protein encoded by this gene is an accessory subunit of the heterodimeric receptor for interleukin 18 (IL18), a proinflammatory cytokine involved in inducing cell-mediated immunity. This protein enhances the IL18-binding activity of the IL18 receptor and plays a role in signaling by IL18. Mutations in this gene are associated with Crohn's disease and inflammatory bowel disease, and susceptibility to celiac disease and leprosy. Alternatively spliced transcript variants of this gene have been described, but their full-length nature is not known. [provided by RefSeq, Feb 2014] (NCBI Entrez Gene Database, 8807)
Link: http://www.ncbi.nlm.nih.gov/gene/8807
